Transcription factor: ZNF35 (zinc finger protein 35)
Species: Homo sapiens
Database: ChEA3 tissue library, innate immunity
Content: genes co-expressed with the factor in samples of this tissue

Co-expressed genes (300):
SHLD3, RP11-1021N1.1, CWC15, IDNK, VPS33B, ZHX1-C8orf76, ALDH4A1, ALG1, EMC7, BOLA2B, UBXN8, SMIM7, VAMP3, PCBD1, CLYBL, UQCR10, TMA16, PSMG2, STRA13, ZBTB49, FAM174C, BSG, MED31, RCE1, SCAMP3,
ZNF708, THAP7, AC104532.2, SMUG1, ANKRD39, SDR39U1, COMMD2, TOR1A, ALDH1B1, RAB8A, NAXE, INHCAP, PDCD2L, UBA3, SUMF2, C2orf69, SLC35B1, SIGLEC17P, ERG28, TMED4, HEATR3, ING2, RNF121, FKBP7, GTF2H1,
MED8, CSTF1, TXNDC9, ATG4C, NTNG1, SUGT1P3, LRRC47, NPAT, NUDT8, AC018755.18, NCBP2AS2, NOP16, EPM2A, RPP14, HCG4P5, RARS1, SRD5A3, TATDN1, TTI1, SIGLEC11, DPH3, PPP2R1B, PNPLA3, MIPEPP3, INTS15,
XXBAC-BPG181M17.5, SETD9, RNASEL, TMEM35B, TSLIG2, FDX1, ADK, TMEM14B, NSUN4, DEPDC7, ZNF43, IER3IP1, KDSR, ISCU, GOLGA8DP, GOLGA8EP, STBD1, ZNF343, DPCD, CRIPT, MS4A4A, PREB, SNAPC5, RRAS, PPIB,
SPATA20, TNNI2, FDX2, SLC39A9, GOPC, ERCC3, HSD17B1, SLC35E4, THAP4, ECHS1, STX16, SIGLEC7, DRG2, ABCC11, PPP1CA, EDEM2, CDK2AP2, C9orf85, MMGT1, QPCT, AMDHD1, HMGN2P4, G6PC3, MAP10, WDFY1,
LRPAP1, HSPA14, MOK, MAIP1, SERGEF, AAMP, IVNS1ABP, MRS2, C11orf58, SNHG33, MESD, ARV1, RP11-605F14.2, DEMA1, CDIP1, PFDN2, MTCO1P15, PMS2P4, ABHD14A-ACY1, GLYCTK, UBE2L5, ARCN1, UTP3, PANK2, HIBCH,
LIN54, MAN2B2, CHIC2, ZDHHC21, ANGEL1, ACTR1B, HINT2, AC027612.6, PSMD7, AC000367.1, TMSB4XP4, IMP3, HGH1, ABCC6P1, R3HCC1L, USP38, MED29, CYB5R1, AIG1, C19orf25, PIGF, ABHD16A, PIP4P2, POLDIP2, CCDC7,
AC069368.3, TET2, CCDC25, MBIP, TIMM10B, RP11-613M10.9, MRGPRF, DUSP28, TMBIM6, LSM2, CCDC107, BCKDHA, PLEKHA3, PCGF1, C15orf61, AL358852.1, TPCN2, SCIMP, NDUFAF6, ATP6V1E1, CHADL, FAF2, SWSAP1, EIF1AY, UNC50,
GAPDHP70, COQ8B, ANOS2P, TCEAL1, ZNF420, IGFBP6, AIF1, CFAP68, SELENOT, GSTT1, STARD6, AC010150.1, DCTPP1, MTND2P29, PIGBOS1, LRRC37A5P, SH3RF2, EMC1, CRLF3, SLC66A3, RPS19BP1, MTBP, LSM1, IGHMBP2, LAIR1,
TOMM6, TAF12, IPO5P1, MARK2, IFI27L1, CNNM3, ZNF713, RAB11A, CEP43, RP11-554D14.2, LACTB2, CTSV, CTDSPL2, ARMC6, TSPAN12, RP11-20I23.3, FKBP1C, AP1S1, GLB1, CTSO, FUNDC2P2, GARIN5A, PGA3, MTATP8P2, HCCS,
ABHD13, LSM4, PSMD13, CREG1, EGLN1P1, SDHA, GOT2, PIK3R1, POGLUT3, TXNDC12, RSPH3, SRPRA, VSIG10L, PCYOX1, TMEM42, PLIN4, GAPDHP61, LDLRAD3, ZNF737, NTAQ1, COG3, POLM, SDF2, RPL5P12, FA2H,
MRPL9, HTR7P1, CYP4F12, URI1, RP11-638L3.4, RP11-74E24.2, HYAL2, GPR143, HPGD, ATP6V1G1, LYPD4, CTD-3092A11.1, POLR2H, CCDC106, IGKV3D-15, CNIH3, POTEJ, RARRES2P1, PDK3, MCAM, DENND10P1, TAS2R14, PRSS21, MYL11, BOLA2
